Organism: Saccharomyces cerevisiae S288C
Source: Gene Ontology annotations
Aspect: biological process
Evidence codes: IEA electronic annotation

Genes annotated directly (1):
- YHL008C (uncharacterized protein): involved in, IEA

GO term: nitrate transmembrane transport
The directed movement of nitrate into, out of or within a cell, or between cells, by means of some agent such as a transporter or pore.
Identifier: GO:0015706
Parent terms: is a transmembrane transport; is a nitrate import
